# negative regulation of GTPase activity (GO:0034260)

Organism: Danio rerio
Source: FishEnrichr library GO Biological Process GeneRIF Predicted zscore
Set type: genes predicted for the term from their co-expression with genes already linked to it

Genes (72):
adrb2a, agr2, aqp3a, ca8, cav1, cavin1b, cd180, cd2ap, cldnb, col12a1b, col9a1b, creb3l2, csf3a, ctsk, cxcl11.1, cxcl8a, dusp6, egr1, enpp1, entpd1, erbb3a, fgfr2, fndc5b, fzd2, gadd45aa,
grhl1, grna, havcr1, hspg2, ifi30a, il1b, il6st, inppl1a, irf7, itpr3, jupa, lrp5, lum, lyn, macf1a, mafba, mcamb, mmp13a.1, mmp14b, mpeg1.1, myh9a, myo18ab, notch3, optn, pals1a,
piezo1, pkz, plxnb2a.1, pmaip1, ptpn6, rnf213a, rock2a, slc20a1b, slc26a2, slc7a7, smad3a, sparc, sting1, tlr1, tnfa, tnfb, tnfrsf1a, tp63, tspan36, vclb, vps39, wnt5a
